Organism: Homo sapiens
Source: Gene Ontology annotations
Aspect: molecular function
Evidence codes: IEA electronic annotation

Genes annotated directly (1):
- AADAT (aminoadipate aminotransferase): enables, IEA

GO term: aromatic-amino-acid:glyoxylate transaminase activity
Catalysis of the reaction: an aromatic L-alpha-amino acid + glyoxylate = an aromatic oxo-acid + glycine.
Identifier: GO:0047313
Synonyms: aromatic-amino-acid-glyoxylate aminotransferase activity; aromatic-amino-acid-glyoxylate transaminase activity
Parent terms: is a amino acid transaminase activity
